Organism: Homo sapiens
Source: MSigDB 2026.2.Hs, Human Phenotype Ontology

Members (17):
AP2M1, MCCC1, GRIN2A, SYNGAP1, CHD2, SLC6A1, DAG1, GABRG2, NEXMIF, CPLX1, TBC1D24, SCN1A, SRPX2, SATB1, IQSEC2, SCN8A, SLC2A1

Gene list: HP_EEG_WITH_FOCAL_SPIKE_WAVES
EEG with focal spike waves. EEG with focal sharp transient waves of a duration less than 80 msec followed by a slow wave. [HPO_CONTRIBUTOR:jalbers]
Exact source: HP:0011197
